microRNA set: NCK1
Species: Homo sapiens
Database: miEAA, NPInter mature

microRNAs (70):
- hsa-miR-101-3p
- hsa-miR-1206
- hsa-miR-1234-3p
- hsa-miR-126-3p
- hsa-miR-1262
- hsa-miR-1299
- hsa-miR-1324
- hsa-miR-137-3p
- hsa-miR-138-2-3p
- hsa-miR-148a-3p
- hsa-miR-181a-2-3p
- hsa-miR-183-3p
- hsa-miR-185-3p
- hsa-miR-200b-3p
- hsa-miR-200c-3p
- hsa-miR-2053
- hsa-miR-214-3p
- hsa-miR-217-5p
- hsa-miR-219a-1-3p
- hsa-miR-223-3p
- hsa-miR-224-3p
- hsa-miR-24-2-5p
- hsa-miR-26b-3p
- hsa-miR-27a-3p
- hsa-miR-27b-3p
- hsa-miR-2861
- hsa-miR-302f
- hsa-miR-3115
- hsa-miR-3116
- hsa-miR-3144-3p
- hsa-miR-3149
- hsa-miR-3160-3p
- hsa-miR-3163
- hsa-miR-3166
- hsa-miR-32-3p
- hsa-miR-338-3p
- hsa-miR-369-3p
- hsa-miR-374a-3p
- hsa-miR-374b-3p
- hsa-miR-376a-5p
- hsa-miR-376c-3p
- hsa-miR-379-3p
- hsa-miR-4254
- hsa-miR-4261
- hsa-miR-4263
- hsa-miR-4265
- hsa-miR-4269
- hsa-miR-429
- hsa-miR-4296
- hsa-miR-4308
- hsa-miR-4322
- hsa-miR-490-3p
- hsa-miR-494-3p
- hsa-miR-513a-3p
- hsa-miR-542-3p
- hsa-miR-548c-3p
- hsa-miR-548n
- hsa-miR-576-3p
- hsa-miR-590-3p
- hsa-miR-619-3p
- hsa-miR-631
- hsa-miR-633
- hsa-miR-656-3p
- hsa-miR-675-3p
- hsa-miR-7-2-3p
- hsa-miR-762
- hsa-miR-802
- hsa-miR-875-3p
- hsa-miR-890
- hsa-miR-944
